Organism: Mus musculus
Source: miEAA, GO Annotations indirect mature

microRNAs (31):
mmu-let-7b-5p, mmu-miR-1187, mmu-miR-1198-5p, mmu-miR-141-3p, mmu-miR-17-5p, mmu-miR-183-5p, mmu-miR-192-5p, mmu-miR-1970, mmu-miR-19b-3p, mmu-miR-200a-3p, mmu-miR-200b-3p, mmu-miR-200c-3p, mmu-miR-215-5p, mmu-miR-26a-5p, mmu-miR-297a-5p, mmu-miR-297b-5p, mmu-miR-297c-5p, mmu-miR-301b-3p, mmu-miR-324-3p, mmu-miR-338-5p, mmu-miR-429-3p, mmu-miR-466a-5p, mmu-miR-466d-5p, mmu-miR-466e-5p, mmu-miR-466i-5p,
mmu-miR-466k, mmu-miR-466l-5p, mmu-miR-466p-5p, mmu-miR-511-3p, mmu-miR-599, mmu-miR-666-5p

microRNA set: regulation of melanosome organization (GO:1903056)
